# Squamous cell carcinoma of lung

Organism: Homo sapiens
Source: DisGeNET, all sources
Class: Neoplastic Process

Score 0.3 or more (32):
- FGFR2 (fibroblast growth factor receptor 2)
- EGFR (epidermal growth factor receptor)
- DDR2 (discoidin domain receptor tyrosine kinase 2)
- KRAS (KRas proto-oncogene, GTPase)
- EPHA2 (EPH receptor A2)
- FGFR1 (fibroblast growth factor receptor 1)
- IGF1R (insulin like growth factor 1 receptor)
- NOTCH1 (notch receptor 1)
- PLK1 (polo like kinase 1)
- TTN (titin)
- ATR (ATR checkpoint kinase)
- DDR1 (discoidin domain receptor tyrosine kinase 1)
- CSF1R (colony stimulating factor 1 receptor)
- EPHA3 (EPH receptor A3)
- EPHA5 (EPH receptor A5)
- ERBB4 (erb-b2 receptor tyrosine kinase 4)
- FYN (FYN proto-oncogene, Src family tyrosine kinase)
- GUCY2F (guanylate cyclase 2F, retinal)
- PRKDC (protein kinase, DNA-activated, catalytic subunit)
- MAP2K4 (mitogen-activated protein kinase kinase 4)
- AURKC (aurora kinase C)
- MAP4K3 (mitogen-activated protein kinase kinase kinase kinase 3)
- TRIM24 (tripartite motif containing 24)
- BMP2K (BMP2 inducible kinase)
- WNK3 (WNK lysine deficient protein kinase 3)
- MYO18B (myosin XVIIIB)
- DCLK3 (doublecortin like kinase 3)
- ACVR1C (activin A receptor type 1C)
- ANKK1 (ankyrin repeat and kinase domain containing 1)
- MYLK4 (myosin light chain kinase family member 4)
- MAST4 (microtubule associated serine/threonine kinase family member 4)
- MAP3K15 (mitogen-activated protein kinase kinase kinase 15)

Score 0.1 to 0.3 (87):
CDKN2A, PIK3CA, TP53, BRAF, FGFR3, NFE2L2, STK11, BRCA2, CHRNA3, CYP2A6, EP300, HLA-A, HLA-DQA1, HRAS, KRT8, PTEN, HNF1B, DCLK1, FBXW7, CLPTM1L, ALK, B2M, CHRNB4, CREBBP, CYP1A1,
DBH, GBA1LP, GSTM1, HLA-B, HLA-DMB, HLA-DQA2, KCNH1, MTX1, NEB, NF1, PC, PPP6C, PTPN11, RAD51B, ATXN2, SOX2, THRB, TNXB, TRIM26, H2AC6, PKD2L1, ZSCAN12, ZNF623, MED12, SH2B3,
FRY, BTN3A3, SCGN, HCP5, MORF4L1, ESM1, RALY, PDS5B, DCUN1D4, BABAM1, CD274, POLR1H, LRRC8D, CARMIL1, APOM, REXO4, VARS2, NPAS3, WNK1, ZNF322, USHBP1, PGBD1, TUBA1C, BTBD9, NEK10,
LCORL, MORN5, GPX6, LINC-PINT, CENPP, NALF1, CDKN2B-AS1, ZSCAN16-AS1, EGFR-AS1, MUC22, PTCSC2, TSBP1-AS1

Score below 0.1, mostly text-mined (551):
PIK3CB, PIK3CD, PIK3CG, H3P10, TP63, GPC3, NME1, PTHLH, MIR205, CCND1, CEACAM5, GATA6, MET, RARB, VEGFA, AKT1, BDNF, CDK4, CTNNB1, DSG3, ELAVL2, ME1, MYC, MAPK3, MAP2K7,
RAD52, TGFBR2, TOP2A, TYMS, PDPN, MKS1, SFTA1P, MIR93, PARP1, AGER, BCL2, BMP4, CAV1, CDH1, CEACAM3, CEACAM7, COL11A2, CLDN3, CTLA4, CYP1A2, CYP2E1, DUSP6, EIF4G1, ERBB2, FGFR4,
FHIT, GABPA, GLI1, GSTP1, IFNG, IL6, STMN1, LGALS8, LOXL2, SMAD4, MCL1, MDM2, MLH1, MMP9, MPO, OGG1, PDCD1, PRKCI, PSG2, PTK2, PTPN13, RET, RFC4, ROS1, RPE65,
SKP2, SLC2A2, SST, STAT3, ZEB1, TIMP1, UVRAG, CXCR4, PROM1, MBD2, CCNB2, NAPSA, FGF19, CKAP4, TPX2, TRIM58, DGCR5, HPGDS, SGSM3, XAF1, ACKR3, DMRT3, PDCD1LG2, SOX2-OT, MALAT1,
MIR145, MIR150, MIR21, SUMO1P3, MIR375, MIR590, ABL2, ADRA1A, ADRA2B, AGTR1, ALB, ALDH1A1, ANG, ANGPT1, AQP5, ARG2, BCHE, BMI1, FOXL2, BRS3, SERPING1, CA9, CASP3, CASR, CBR1,
CCK, CCNE1, CD14, MS4A3, CD44, CDK2, CDK7, CDKN1A, CDKN1B, CHRNA4, CHRNA7, CHUK, AP2M1, CLU, CCR4, COL17A1, COX8A, CLDN7, CPOX, CRK, MAPK14, CSF1, CSF2, CSF3, CSNK2A1,
CSNK2A2, CTSB, DAXX, AKR1C2, GADD45A, DIO3, DMRT1, DNAH5, DSC3, DUSP1, E2F1, ECT2, EDNRA, EEF2, EIF4E, ENO1, EPAS1, EPHB3, EPHX1, ERCC1, ESRRA, ETV4, EZH2, F2R, FAP,
FGF1, FGF3, FGF9, FOXM1, FOXO3, FUS, FUT1, GATA3, GATA4, GPR42, GPX2, GRN, GRM8, GSK3B, GSPT1, GSTM2, GZMB, HBE1, HIC1, HK2, HLA-C, FOXA2, HNRNPU, HOXA10, HSPB1,
HTC2, IRF8, IFIT2, IGF2R, IHH, IL10, IL17A, IDO1, IRF1, IRF4, ITGB4, KIF5B, KIT, KRT19, KRT81, LCK, LCN2, LDHA, LGALS1, LIPA, LRP6, LRP5, EPCAM, SMAD3, MCM2,
MCM5, MEOX1, MIA2, MIF, MMP7, MMP14, MSH2, MSR1, MT-ND5, MUC1, MUC4, MYBPH, MYCN, MYH10, MYO10, NCAM1, NFIX, NFKBIA, NFYC, NGFR, NME2, CLDN11, OVOL1, P2RY1, PEBP1,
PAEP, SERPINE1, PAK1, PARN, PAX7, PCNA, PDGFRB, ABCB1, SERPINA1, SERPINB5, PIK3R2, PKP1, PLAU, PLG, POU3F2, POU4F2, PPBP, MAPK1, MAPK8, MASP1, PTGS2, PTK7, TWF1, PTPRA, PVT1,
MOK, RGS3, RPS14, RRM2, S100A6, S100A10, SERPINB3, CCL2, CCL4, SELP, SELENOP, SRSF1, SRSF2, TRA2B, SFTPB, SHH, SIAH2, SIM1, SLC2A1, HLTF, SOX4, SPARC, SQLE, SRPK1, SRPK2,
SSTR4, STAT1, AURKA, MAP3K7, TERC, TFAM, TFF3, TGFB1, TGFBI, THBS2, THOP1, TIA1, TIAL1, TK1, CLDN5, TNF, TNNI3, TOP3A, TPD52, NR2C2, TTF1, SUMO1, SCGB1A1, USP4, VDAC3,
VIM, WNT5A, XPC, XRCC1, XRCC3, YWHAZ, USP7, AIMP2, KMT2D, FXR1, H3C1, H3C4, H3C3, H3C6, H3C11, H3C8, H3C12, H3C10, H3C2, HYAL3, GAS7, BECN1, TNFSF10, DLK1, TNFRSF10B,
INPP4B, SQSTM1, H3C7, PRC1, CLDN12, CLDN1, LPAR2, PIWIL1, SOCS6, KL, PLAA, COX5A, GRAP2, EIF2AK3, BAG4, TP53I3, CCL4L2, KMT2B, KEAP1, ZEB2, GAB2, HDAC5, BCL2L11, ARPC5, ARL4C,
PDIA6, WASF2, GPHN, HCG9, DLC1, PIAS3, YAP1, TACC3, AHSA1, SPAG5, CXCR6, CHL1, PRDM5, FSTL1, WIF1, TUSC2, MMRN1, PEG10, GRAMD4, COBL, SIRT1, NCS1, MMD, CORO1C, SNHG1,
CIZ1, NOCT, RNF19A, POLDIP2, PRPF31, FBXO5, LHX6, IL17C, IL17B, GPR78, RBMS3, TMEM97, EML4, GMNN, GOLM1, ANAPC11, BCL11A, IL17D, GPR87, SOX18, CYTL1, EGLN1, ALKBH5, BRF2, HHAT,
CHFR, CACNA2D3, BRK1, LMO3, MYDGF, METTL3, RAD18, KIF15, AICDA, SPC25, BIRC6, CNOT6, SYT13, MRTFA, METTL14, CCAR2, SOX17, NSD1, ZMAT3, P2RY12, IL25, MRPL41, GATM, BRD9, FTO,
MAPKAP1, FSD1, IRX1, TBL1XR1, DENND2D, MAP1LC3B, DOCK8, FSD1L, HOPX, MAP1LC3A, ZNF503, RIOX2, ATG4D, TRIM15, ERVH48-1, IL33, MTDH, MUC16, IL17F, AZIN2, LRRK2, PODN, CD109, ADHFE1, LINC00261,
PIWIL4, HJV, FAM163A, IL23R, APCDD1L-DT, FEZF1-AS1, PLPP4, FBXO45, ADGRF4, SACK1B, STXBP4, TBX5-AS1, SBF2-AS1, HCCAT5, CXCL17, STPG4, CELIAC2, GADL1, KMT5A, CCL4L1, USP17L7, MIRLET7I, MIR125A, MIR140, MIR141,
MIR144, MIR15A, MIR182, MIR183, MIR185, MIR192, MIR195, MIR198, MIR20A, MIR203A, MIR206, MIR223, MIR224, MIR28, MIR29A, MIR29B1, MIR29B2, MIR31, MIR9-3, DIP2C-AS1, LINC02899, MAP1LC3C, MIR135B, MIR324, MIR342,
MIR372, MIR448, MIR452, MIR193B, MIR486-1, MNX1-AS1, IGF2BP2-AS1, LINC00273, NME1-NME2, MIR579, MIR588, MIR662, LINC00460, MIR671, MIR541, MIR944, VPS9D1-AS1, GATA6-AS1, MIR1911, PCAT6, LINC00968, COMMD3-BMI1, MIR5682, LINC01206, LINC01419,
SEC62-AS1

UMLS: C0149782
